Disease: drug allergy
Species: Mus musculus
Database: Alliance of Genome Resources disease annotations
Description: An allergic disease that is triggered by a drug.
Identifier: DOID:0060500
Synonyms: Drug Allergies; Drug Hypersensitivities; Drug Hypersensitivity
Parent terms: is a allergic disease; is a Drug-Related Side Effects and Adverse Reactions
Child terms with annotated genes: aspirin allergy (1); poor metabolism of thiopurines (2); aspirin-induced respiratory disease (26); Drug Eruptions (28)
Evidence codes: IEA electronic annotation

Associated genes (19):
- Gstp1 (glutathione S-transferase, pi 1): implicated via orthology, IEA based on GSTP1 (Hsa)
- Cyp2c50 (cytochrome P450, family 2, subfamily c, polypeptide 50): implicated via orthology, IEA based on CYP2C19 (Hsa)
- Cyp2c37 (cytochrome P450, family 2. subfamily c, polypeptide 37): implicated via orthology, IEA based on CYP2C19 (Hsa)
- Cyp2c39 (cytochrome P450, family 2, subfamily c, polypeptide 39): implicated via orthology, IEA based on CYP2C19 (Hsa)
- Gstt1 (glutathione S-transferase, theta 1): implicated via orthology, IEA based on GSTT1 (Hsa)
- Gstm6 (glutathione S-transferase, mu 6): implicated via orthology, IEA based on GSTM1 (Hsa)
- Hspa1l (heat shock protein 1-like): implicated via orthology, IEA based on HSPA1L (Hsa)
- Gstm2 (glutathione S-transferase, mu 2): implicated via orthology, IEA based on GSTM1 (Hsa)
- Il1rn (interleukin 1 receptor antagonist): implicated via orthology, IEA based on IL1RN (Hsa)
- Kdr (kinase insert domain protein receptor): implicated via orthology, IEA based on KDR (Hsa)
- Gstp3 (glutathione S-transferase pi 3): implicated via orthology, IEA based on GSTP1 (Hsa)
- Il2 (interleukin 2): implicated via orthology, IEA based on IL2 (Hsa)
- Il1b (interleukin 1 beta): implicated via orthology, IEA based on IL1B (Hsa)
- Gstm3 (glutathione S-transferase, mu 3): implicated via orthology, IEA based on GSTM1 (Hsa)
- Gstm1 (glutathione S-transferase, mu 1): implicated via orthology, IEA based on GSTM1 (Hsa)
- H2-Aa (histocompatibility 2, class II antigen A, alpha): implicated via orthology, IEA based on HLA-DQA1 (Hsa)
- Cyp2c29 (cytochrome P450, family 2, subfamily c, polypeptide 29): implicated via orthology, IEA based on CYP2C19 (Hsa)
- Gstp2 (glutathione S-transferase, pi 2): implicated via orthology, IEA based on GSTP1 (Hsa)
- Cyp2c38 (cytochrome P450, family 2, subfamily c, polypeptide 38): implicated via orthology, IEA based on CYP2C19 (Hsa)

Further genes annotated to more specific terms (50):
- Alox5 (arachidonate 5-lipoxygenase)
- C3 (complement component 3)
- Cacng6 (calcium channel, voltage-dependent, gamma subunit 6)
- Ccr3 (C-C motif chemokine receptor 3)
- Cfb (complement factor B)
- Clu (clusterin)
- Cysltr1 (cysteinyl leukotriene receptor 1)
- Cysltr2 (cysteinyl leukotriene receptor 2)
- Fancc (Fanconi anemia, complementation group C)
- H2-Ab1 (histocompatibility 2, class II antigen A, beta 1)
- H2-D1 (histocompatibility 2, D region locus 1)
- H2-Eb1 (histocompatibility 2, class II antigen E beta)
- H2-Eb2 (histocompatibility 2, class II antigen E beta2)
- H2-K1 (histocompatibility 2, K1, K region)
- H2-L (histocompatibility 2, D region locus L)
- H2-M10.1 (histocompatibility 2, M region locus 10.1)
- H2-M10.2 (histocompatibility 2, M region locus 10.2)
- H2-M10.4 (histocompatibility 2, M region locus 10.4)
- H2-M2 (histocompatibility 2, M region locus 2)
- H2-M3 (histocompatibility 2, M region locus 3)
- H2-Q1 (histocompatibility 2, Q region locus 1)
- H2-Q10 (histocompatibility 2, Q region locus 10)
- H2-Q2 (histocompatibility 2, Q region locus 2)
- H2-Q4 (histocompatibility 2, Q region locus 4)
- H2-Q6 (histocompatibility 2, Q region locus 6)
- H2-Q7 (histocompatibility 2, Q region locus 7)
- H2-Q8 (histocompatibility 2, Q region locus 8)
- H2-T23 (histocompatibility 2, T region locus 23)
- Hspa1b (heat shock protein family A (Hsp70) member 1B)
- Il4 (interleukin 4)
- Lta (lymphotoxin A)
- Ltc4s (leukotriene C4 synthase)
- Nfkbiz (nuclear factor of kappa light polypeptide gene enhancer in B cells inhibitor, zeta)
- Nos2 (nitric oxide synthase 2, inducible)
- Nudt15 (nudix hydrolase 15)
- Ptgdr (prostaglandin D receptor)
- Ptgdr2 (prostaglandin D2 receptor 2)
- Ptger2 (prostaglandin E receptor 2 (subtype EP2))
- Ptger3 (prostaglandin E receptor 3 (subtype EP3))
- Ptger4 (prostaglandin E receptor 4 (subtype EP4))
- Ptgfr (prostaglandin F receptor)
- Ptgir (prostaglandin I receptor (IP))
- Ptgs2 (prostaglandin-endoperoxide synthase 2)
- Spink5 (serine peptidase inhibitor, Kazal type 5)
- Tap2 (transporter 2, ATP-binding cassette, sub-family B (MDR/TAP))
- Tbx21 (T-box 21)
- Tbxa2r (thromboxane A2 receptor)
- Tnf (tumor necrosis factor)
- Tpmt (thiopurine methyltransferase)
- Vdr (vitamin D (1,25-dihydroxyvitamin D3) receptor)
